# YAP1 (Yes1 associated transcriptional regulator)

Organism: Homo sapiens
Source: LncTarD

Positively regulated targets (6):
- BCAR4 (breast cancer anti-estrogen resistance 4): Breast cancer, transcriptional regulation, Hedgehog signaling pathway(+);glucose metabolic process(+); PMID 28963395
- H19 (H19 imprinted maternally expressed transcript): Gastric cancer, cell proliferation(+);cell migration(+);cell invasion(+); Urinary bladder cancer, cell proliferation(+);cell migration(+); PMID 27835600, 26163939
- HOTAIR (HOX transcript antisense RNA): Gastric cancer, cell proliferation(+);cell migration(+);cell invasion(+); PMID 27835600
- LATS2-AS1-001: Gastric cancer, cell proliferation(+);cell migration(+);cell invasion(+); PMID 27835600
- MALAT1 (metastasis associated lung adenocarcinoma transcript 1): Gastric cancer, cell proliferation(+);cell migration(+);cell invasion(+); Liver cancer, transcriptional regulation;post-transcriptional level, cell motility(-);cell growth(-); Colorectal cancer, interact with protein, epithelial to mesenchymal transition(+);angiogenesis(+); PMID 27835600, 24468535, 30531836
- RMRP (RNA component of mitochondrial RNA processing endoribonuclease): Colon cancer, transcriptional regulation, WNT/beta-catenin signaling pathway(+);Hippo/YAP signaling pathway(+); PMID 26415221

Negatively regulated targets (1):
- MT1DP (metallothionein 1D, pseudogene): Liver cancer, transcriptional regulation, tumorigenesis(+); PMID 25261601
